GO term: valyl-tRNA aminoacylation
Species: Drosophila melanogaster
Database: Gene Ontology annotations
Description: The process of coupling valine to valyl-tRNA, catalyzed by valyl-tRNA synthetase. The valyl-tRNA synthetase is a class-I synthetase. The activated amino acid is transferred to the 2'-OH group of a valine-accetping tRNA. The 2'-O-aminoacyl-tRNA will ultimately migrate to the 3' position via transesterification.
Identifier: GO:0006438
Parent terms: is a tRNA aminoacylation for protein translation
Aspect: biological process
Evidence codes: IBA biological aspect of ancestor; IEA electronic annotation; TAS traceable author statement

Genes annotated directly (2):
- ValRS-m (Valyl-tRNA synthetase, mitochondrial): involved in, TAS PMID:26761199; IEA; IBA
- ValRS (Valyl-tRNA synthetase): involved in, TAS PMID:26761199; IEA; IBA
